Set: negative regulation of neuron projection development
Species: Homo sapiens
Database: Harmonizome dataset GO Biological Process Annotations 2023
Description: Any process that decreases the rate, frequency or extent of neuron projection development. Neuron projection development is the process whose specific outcome is the progression of a neuron projection over time, from its formation to the mature structure. A neuron projection is any process extending from a neural cell, such as axons or dendrites (collectively called neurites). (Gene Ontology, GO_0010977)
Link: http://amigo.geneontology.org/amigo/term/GO_0010977
Set type: biological process
Association: gene-biological process associations from curated gene annotations
Measurement: association by literature curation

Genes (55):
- CRMP1 (collapsin response mediator protein 1)
- GAK (cyclin G associated kinase)
- MAG (myelin associated glycoprotein)
- STX1B (syntaxin 1B)
- SEMA3A (semaphorin 3A)
- HDAC2 (histone deacetylase 2)
- APOE (apolipoprotein E)
- DCC (DCC netrin 1 receptor)
- PTPN9 (protein tyrosine phosphatase non-receptor type 9)
- RTN4RL1 (reticulon 4 receptor like 1)
- WNT3A (Wnt family member 3A)
- MGARP (mitochondria localized glutamic acid rich protein)
- MT3 (metallothionein 3)
- PTPRS (protein tyrosine phosphatase receptor type S)
- KIAA0319 (KIAA0319)
- ACP4 (acid phosphatase 4)
- DPYSL3 (dihydropyrimidinase like 3)
- NLGN1 (neuroligin 1)
- ZNF296 (zinc finger protein 296)
- NGEF (neuronal guanine nucleotide exchange factor)
- DENND5A (DENN domain containing 5A)
- RUFY3 (RUN and FYVE domain containing 3)
- EFNB3 (ephrin B3)
- TNR (tenascin R)
- RTN4RL2 (reticulon 4 receptor like 2)
- EFNB2 (ephrin B2)
- MINAR1 (membrane integral NOTCH2 associated receptor 1)
- CIB1 (calcium and integrin binding 1)
- EFNA1 (ephrin A1)
- PTPRO (protein tyrosine phosphatase receptor type O)
- ITM2C (integral membrane protein 2C)
- STMN2 (stathmin 2)
- TRPV4 (transient receptor potential cation channel subfamily V member 4)
- BAG5 (BAG cochaperone 5)
- ZNF365 (zinc finger protein 365)
- GDI1 (GDP dissociation inhibitor 1)
- ADCY6 (adenylate cyclase 6)
- EPHA4 (EPH receptor A4)
- GFI1 (growth factor independent 1 transcriptional repressor)
- PRAG1 (PEAK1 related, kinase-activating pseudokinase 1)
- MYLIP (myosin regulatory light chain interacting protein)
- THY1 (Thy-1 cell surface antigen)
- KANK1 (KN motif and ankyrin repeat domains 1)
- MCF2 (MCF.2 cell line derived transforming sequence)
- SPOCK1 (SPARC (osteonectin), cwcv and kazal like domains proteoglycan 1)
- RTN4R (reticulon 4 receptor)
- LPAR1 (lysophosphatidic acid receptor 1)
- PTEN (phosphatase and tensin homolog)
- PAQR3 (progestin and adipoQ receptor family member 3)
- FKBP4 (FKBP prolyl isomerase 4)
- RAB29 (RAB29, member RAS oncogene family)
- BCL11A (BCL11 transcription factor A)
- TSKU (tsukushi, small leucine rich proteoglycan)
- CBFA2T2 (CBFA2/RUNX1 partner transcriptional co-repressor 2)
- LRP4 (LDL receptor related protein 4)
